CTD Gene-Chemical Interactions
Organism: Homo sapiens
Source: Harmonizome
Chemical-gene interactions curated from literature

miglustat: BCL2, CANX, CFTR, PAWR, ST8SIA1, UGCG
Ribose: B2M, CASP3, OAT
  Any aldopentose where the open-chain form has all the hydroxy groups on the same side in the Fischer projection. Occurrs in two enantiomeric forms, D- and L-ribose, of which only the former is found in nature. (Chemical Entities of Biological Interest Ontology, CHEBI_33942)
GGTI 2147: KRAS, LMNA, NRAS
Mazindol: GDNF, NOS1, SLC18A2, SLC6A3, SLC6A4
Sodium Benzoate: AHR, CAMK2A, DAO, ESR1
androstan-17-ol: AR
aprepitant: TAC1, TACR1
4-hydroxy-2',3',4'-5'-tetrachlorobiphenyl: AFP, PGR, SHBG
BCH 2763: F2
4-hydroxy-2-decenal: AKR1B1, GSTA4
noladin ether: CNR1, PPARA
4-(4-cyclohexyl-2-methyloxazol-5-yl)-2-fluorobenzenesulfonamide: ACTA2, PTGS2
Hydroxocobalamin: MMACHC
  A cobalamin that has formula C62H89CoN13O15P. (Chemical Entities of Biological Interest Ontology, CHEBI_27786)
BMS 191095: AKT1, CAT, GSK3B
Teniposide: CYP3A4, CYP3A5, FGF2, GSTP1, MYC, ODC1
Oxycodone: CYP2D6, CYP3A4, GSTA5, OPRD1, OPRK1, OPRM1
  An organic heteropentacyclic compound that has formula C18H21NO4. (Chemical Entities of Biological Interest Ontology, CHEBI_7852)
Ubiquinone Q2: NQO2
1-(3-chlorophenyl)biguanide: FOS
tetralin: AR, ESR1, ESR2
  An ortho-fused bicyclic hydrocarbon that is 1,2,3,4-tetrahydro derivative of naphthalene. (Chemical Entities of Biological Interest Ontology, CHEBI_35008)
2,3-dioxo-6-nitro-7-sulfamoylbenzo(f)quinoxaline: FOS, MAPK1, MAPK3, PPP1R9B
  A sulfonic acid derivative that has formula C12H8N4O6S. (Chemical Entities of Biological Interest Ontology, CHEBI_31073)
E804 bisindole: IL10, IL6, NOS2, PTGS2
Sulfonylurea Compounds: ADIPOQ, CYP2C9, SERPINE1
sodium tungstate(VI): XDH
  An inorganic sodium salt having tungstate as the counterion. Combines with hydrogen peroxide for the oxidation of secondary amines to nitrones. (Chemical Entities of Biological Interest Ontology, CHEBI_63940)
ST 1435: AGT, PGR, SHBG
Ergotamine: CALCA, CASP3, FOS, GSTP1, HTR2B
  A peptide ergot alkaloid that is dihydroergotamine in which a double bond replaces the single bond between positions 9 and 10. (Chemical Entities of Biological Interest Ontology, CHEBI_64318)
Corn Oil: SOD1
Cefazolin: DHFR, SLC22A8
  A cephalosporin compound having [(5-methyl-1,3,4-thiadiazol-2-yl)sulfanyl]methyl and (1H-tetrazol-1-ylacetyl)amino side-groups. (Chemical Entities of Biological Interest Ontology, CHEBI_474053)
Enkephalin, Leucine-2-Alanine: CFTR, SLC6A3
Isosorbide: BCHE
tyrphostin AG825: CDKN1A, ERBB2, MAPK1, MAPK3, TP53
  An organic sulfide that consists of 1,3-benzothiazole-2-thiol in which the hydrogen attached to the sulfur atom is replaced by a 5-[(1E)-3-amino-2-cyano-3-oxoprop-1-en-1-yl]-2-hydroxy-3-methoxybenzyl group. It acts as an epidermal growth factor receptor antagonist. (Chemical Entities of Biological Interest Ontology, CHEBI_75405)
